alpha2-adrenergic receptor activity (GO:0004938)
Homo sapiens, miEAA, GO Annotations indirect mature

microRNAs (36):
hsa-miR-1245a, hsa-miR-1247-5p, hsa-miR-1343-5p, hsa-miR-15a-5p, hsa-miR-15b-5p, hsa-miR-16-5p, hsa-miR-195-5p, hsa-miR-214-3p, hsa-miR-26b-5p, hsa-miR-3150a-3p, hsa-miR-3175, hsa-miR-361-3p, hsa-miR-3619-5p, hsa-miR-424-5p, hsa-miR-4286, hsa-miR-4291, hsa-miR-4659a-3p, hsa-miR-4659b-3p, hsa-miR-4667-5p, hsa-miR-4691-5p, hsa-miR-4700-5p, hsa-miR-497-5p, hsa-miR-542-5p, hsa-miR-6749-3p, hsa-miR-6763-5p,
hsa-miR-6777-5p, hsa-miR-6792-3p, hsa-miR-6825-5p, hsa-miR-6838-5p, hsa-miR-6875-3p, hsa-miR-6889-5p, hsa-miR-761, hsa-miR-8079, hsa-miR-8089, hsa-miR-922, hsa-miR-939-5p
